Organism: Mus musculus
Source: MSigDB 2026.2.Mm, GO cellular component

Members (5):
- Trdn (triadin)
- Jph1 (junctophilin 1)
- Casq1 (calsequestrin 1)
- Reep5 (receptor accessory protein 5)
- Akap6 (A kinase anchor protein 6)

Set: GOCC_JUNCTIONAL_SARCOPLASMIC_RETICULUM_MEMBRANE
junctional sarcoplasmic reticulum membrane
Exact source: GO:0014701
